# Hodgkin's lymphoma

Organism: Homo sapiens
Source: Alliance of Genome Resources disease annotations
Evidence codes: IAGP association of genotype and phenotype; IEP expression pattern

A lymphoma that is marked by the presence of a type of cell called the Reed-Sternberg cell.

Associated genes (12):
- CD68 (CD68 molecule): marker, IEP PMID:21071500; IEP PMID:23045593
- GSTM1 (glutathione S-transferase mu 1): implicated, IAGP PMID:21916526
- GSTT1 (glutathione S-transferase theta 1): implicated, IAGP PMID:21916526
- ICAM1 (intercellular adhesion molecule 1): marker, IEP PMID:7686390
- IL10 (interleukin 10): marker, IEP PMID:21466366
- IL6 (interleukin 6): marker, IEP PMID:21466366 | implicated, IAGP PMID:19573080
- JUN (Jun proto-oncogene, AP-1 transcription factor subunit): marker, IEP PMID:12145210
- JUNB (JunB proto-oncogene, AP-1 transcription factor subunit): marker, IEP PMID:12145210
- KLHDC8B (kelch domain containing 8B): implicated, IAGP
- NFKBIA (NFKB inhibitor alpha): implicated, IAGP PMID:10556199; IAGP PMID:10340377
- PRAME (PRAME nuclear receptor transcriptional regulator): marker, IEP PMID:26044287
- SDC1 (syndecan 1): marker, IEP PMID:9746758

Identifier: DOID:8567
Synonyms: CHL; HL; Hodgkin's disease; Hodgkin's sarcoma; Hodgkin disease; Hodgkin lymphoma
Parent terms: is a lymphoma
